Set: COP9 signalosome
Species: Homo sapiens
Database: Enrichr library Jensen COMPARTMENTS
Set type: proteins located in a subcellular compartment
Resource: http://compartments.jensenlab.org/

Genes (14):
COPS2 COPS3 COPS7B COPS5 TESPA1 THEMIS COPS7A GRB2 PLCG1 LAT COPS8 COPS4 COPS6 COPS9
